Disease: immunodeficiency 80
Species: Rattus norvegicus
Database: Rat Genome Database disease ontology annotations
Description: A primary immunodeficiency disease that is characterized by variable manifestations and that has material basis in compound heterozygous mutation in the MCM10 gene on chromosome 10p13.
Identifier: DOID:0061051
Synonyms: IMD80; immunodeficiency 80 with or without cautosomal recessive inheritancediomyopathy; immunodeficiency-80 with or without congenital cardiomyopathy; MCM10 deficiency
Parent terms: is a autosomal recessive disease; is a primary immunodeficiency disease
Evidence codes: ISO sequence orthology

Genes annotated directly (1):
- Mcm10 (minichromosome maintenance 10 replication initiation factor): ISO from OMIM; ISO from ClinVar PMID:25741868
